congenital stromal corneal dystrophy
Rattus norvegicus, Alliance of Genome Resources disease annotations

A stromal dystrophy that is characterized by the presence of bilateral corneal opacities that can be seen at or shortly after birth.

Identifier: DOID:0060445
Synonyms: congenital hereditary stromal dystrophy; congenital hereditary stromal dystrophy of the cornea; congenital stromal dystrophy of the cornea; CSCD; DCN-RELATED CONDITION; decorin-associated congenital stromal corneal dystrophy
Parent terms: is a stromal dystrophy; is a physical disorder
Evidence codes: IEA electronic annotation

Associated genes (1):
- Dcn (decorin): implicated via orthology, IEA based on DCN (Hsa), Dcn (Mmu)
